microRNA set: CCAAUAG
Species: Arabidopsis thaliana
Database: miEAA, miRBase Seed family mature

microRNAs (1):
- ath-miR862-5p
